Organism: Homo sapiens
Source: Harmonizome dataset InterPro Predicted Protein Domain Annotations
Set type: protein domain
Association: protein-protein domain associations by sequence similarity to domain signatures
Measurement: association by computational motif search

Genes (11):
- AEN (apoptosis enhancing nuclease)
- ERI1 (exoribonuclease 1)
- ERI2 (ERI1 exoribonuclease family member 2)
- ERI3 (ERI1 exoribonuclease family member 3)
- ISG20 (interferon stimulated exonuclease gene 20)
- ISG20L2 (interferon stimulated exonuclease gene 20 like 2)
- PAN2 (poly(A) specific ribonuclease subunit PAN2)
- REXO1 (RNA exonuclease 1 homolog)
- REXO2 (RNA exonuclease 2)
- REXO4 (RNA exonuclease 4)
- TREX2 (three prime repair exonuclease 2)

Set: Exonuclease, RNase T/DNA polymerase III
Link: https://www.ebi.ac.uk/interpro/entry/IPR013520
